Large eyes (HP:0001090)
Homo sapiens, Enrichr library Human Phenotype Ontology

Set type: genes associated with a phenotype
Resource: http://www.human-phenotype-ontology.org/

Genes (9):
PIGV, ARX, KCNJ1, PIK3R2, B3GAT3, POMK, ATR, PSMB8, SH3PXD2B
